platelet storage pool deficiency
Homo sapiens, Alliance of Genome Resources disease annotations

Disorder characterized by a decrease or lack of platelet dense bodies in which the releasable pool of adenine nucleotides and 5HT are normally stored.

Identifier: DOID:2223
Synonyms: Acquired Storage Pool Disease; dense body defect; Familial Platelet Storage Pool Disease; platelet dense granule deficiency; Platelet granule deficiency disorder; platelet storage pool defect
Parent terms: is a blood platelet disease
Child terms with annotated genes: Hermansky-Pudlak syndrome (25)
Evidence codes: IEA electronic annotation

Associated genes (15):
- AP3B1 (adaptor related protein complex 3 subunit beta 1): implicated via orthology, IEA based on Ap3b1 (Mmu)
- AP3D1 (adaptor related protein complex 3 subunit delta 1): implicated via orthology, IEA based on Ap3d1 (Mmu)
- BLOC1S5 (biogenesis of lysosomal organelles complex 1 subunit 5): implicated via orthology, IEA based on Bloc1s5 (Mmu)
- BLOC1S6 (biogenesis of lysosomal organelles complex 1 subunit 6): implicated via orthology, IEA based on Bloc1s6 (Mmu)
- DOCK7 (dedicator of cytokinesis 7): implicated via orthology, IEA based on Dock7 (Mmu)
- DTNBP1 (dystrobrevin binding protein 1): implicated via orthology, IEA based on Dtnbp1 (Mmu)
- HPS1 (HPS1 biogenesis of lysosomal organelles complex 3 subunit 1): implicated via orthology, IEA based on Hps1 (Mmu)
- HPS3 (HPS3 biogenesis of lysosomal organelles complex 2 subunit 1): implicated via orthology, IEA based on Hps3 (Mmu)
- HPS4 (HPS4 biogenesis of lysosomal organelles complex 3 subunit 2): implicated via orthology, IEA based on Hps4 (Mmu)
- HPS5 (HPS5 biogenesis of lysosomal organelles complex 2 subunit 2): implicated via orthology, IEA based on Hps5 (Mmu)
- LYST (lysosomal trafficking regulator): implicated via orthology, IEA based on Lyst (Mmu)
- RAB27A (RAB27A, member RAS oncogene family): implicated via orthology, IEA based on Rab27a (Mmu)
- RAB27B (RAB27B, member RAS oncogene family): implicated via orthology, IEA based on Rab27b (Mmu)
- RAB38 (RAB38, member RAS oncogene family): implicated via orthology, IEA based on Rab38 (Rno)
- SLC7A11 (solute carrier family 7 member 11): implicated via orthology, IEA based on Slc7a11 (Mmu)

Further genes annotated to more specific terms (13):
KXD1, CCL5, CCZ1, HPS6, RABGGTA, BLOC1S1, CXCR4, BLOC1S3, BLOC1S4, VPS33A, BLOC1S2, SNAPIN, CCZ1B
